# chaperone-mediated protein complex assembly

Organism: Schizosaccharomyces pombe
Source: Gene Ontology annotations
Aspect: biological process
Evidence codes: IBA biological aspect of ancestor; IEA electronic annotation

The aggregation, arrangement and bonding together of a set of components to form a protein complex, mediated by chaperone molecules that do not form part of the finished complex.

Genes annotated directly (3):
- lon1 (Lon protease): involved in, IEA
- tim15 (TIM23 translocase complex subunit Tim15): involved in, IBA
- wos2 (p23 chaperone protein wos2): involved in, IBA

Identifier: GO:0051131
Synonyms: cellular chaperone-mediated protein complex assembly; protein complex assembly, multichaperone pathway
Parent terms: is a protein-containing complex assembly
